Organism: Homo sapiens
Source: GenCC gene-disease validity submissions

Genes (1):
- TDP2 (tyrosyl-DNA phosphodiesterase 2): strong (autosomal recessive, Ambry Genetics); strong (autosomal recessive, Labcorp Genetics (formerly Invitae)) PMID:24658003 PMID:26284228; supportive (autosomal recessive, Orphanet) PMID:24658003; strong (autosomal recessive, PanelApp Australia) PMID:24658003 PMID:30109272; 2 more

Disease: spinocerebellar ataxia, autosomal recessive 23
Identifier: MONDO:0014846
